Relations of Homo sapiens ATAT1 in curated interaction databases, through Pathway Commons

ATAT1 interacts with APP (BioGRID) [PMID 21244100, 21832049]; CEP63 (IntAct) [PMID 35709258]; CST1 (BioGRID) [PMID 33961781]; CYLD (BioGRID) [PMID 27591049]; FBXO7 (BioGRID) [PMID 27503909]; FTL (BioGRID) [PMID 33961781]; HERC1 (BioGRID) [PMID 33961781]; HNF4A (BIND) [PMID 14988562]; HNRNPL (BioGRID) [PMID 28611215]; LCN1 (BioGRID) [PMID 33961781]; MAPT (IntAct) [PMID 35063084]; NPM1 (IntAct/BioGRID) [PMID 30021884]; PIPSL (BioGRID) [PMID 33961781]; RARA (BioGRID) [PMID 30021884]; SFN (IntAct) [PMID 36931259]; SOCS1 (BioGRID) [PMID 29991678]; SRPK2 (IntAct/BioGRID) [PMID 23602568]; TRIM67 (BioGRID) [PMID 36215168]; YWHAB (IntAct/BioGRID) [PMID 28514442, 33961781]; YWHAE (IntAct) [PMID 36931259]; YWHAG (IntAct/BioGRID) [PMID 28514442, 33961781, 36931259]; YWHAH (IntAct/BioGRID) [PMID 28514442, 33961781, 36931259]; YWHAQ (IntAct/BioGRID) [PMID 28514442, 33961781, 36931259]; YWHAZ (IntAct/BioGRID) [PMID 28514442, 33961781, 36931259]; ZNRD2 (IntAct/BioGRID) [PMID 28514442, 33961781].
ATAT1 interacts with ZRANB1 (BioGRID) [PMID 35944360].